Organism: Sus scrofa
Source: Gene Ontology annotations
Aspect: biological process
Evidence codes: IEA electronic annotation

Genes annotated directly (2):
- MMUT (methylmalonyl-CoA mutase): involved in, IEA
- PCCA (propionyl-CoA carboxylase subunit alpha): involved in, IEA

Further genes annotated to more specific terms (3):
DLD, DLST, OGDH

GO term: succinyl-CoA biosynthetic process
The chemical reactions and pathways resulting in the formation of succinyl-CoA.
Identifier: GO:1901290
Synonyms: succinyl-CoA anabolism; succinyl-CoA biosynthesis; succinyl-CoA formation; succinyl-CoA synthesis
Parent terms: is a succinyl-CoA metabolic process; is a acyl-CoA biosynthetic process
Child terms with annotated genes: 2-oxoglutarate decarboxylation to succinyl-CoA (3)
